negative regulation of neuron projection regeneration
Macaca mulatta, Gene Ontology annotations

Any process that stops, prevents, or reduces the frequency, rate or extent of neuron projection regeneration, the regrowth of neuronal processes such as axons or dendrites following their loss or damage.

Identifier: GO:0070571
Parent terms: is a negative regulation of neuron projection development; is a negative regulation of response to stimulus; is a negative regulation of developmental process; is a regulation of neuron projection regeneration
Regulates: negatively regulates neuron projection regeneration
Child terms with annotated genes: negative regulation of axon regeneration (7)
Aspect: biological process
Evidence codes: IEA electronic annotation

Genes annotated directly (1):
- THY1 (Thy-1 cell surface antigen): involved in, IEA

Further genes annotated to more specific terms (7):
INPP5F, PTPRS, KREMEN1, RTN4R, EPHA4, RTCA, RTN4RL1
